GO term: postsynaptic specialization organization
Species: Xenopus tropicalis
Database: Gene Ontology annotations
Description: A process that results in the assembly, arrangement of constituent parts, or disassembly of a postsynaptic specialization, a structure that lies adjacent to the cytoplasmic face of the postsynaptic membrane.
Identifier: GO:0099084
Synonyms: post synaptic specialization organization; post-synaptic specialization organization; postsynaptic specialization organisation
Parent terms: is a organelle organization; part of postsynapse organization
Child terms with annotated genes: postsynaptic density organization (5); postsynaptic specialization assembly (3)
Aspect: biological process
Evidence codes: IBA biological aspect of ancestor

Genes annotated directly (1):
- cnksr2 (connector enhancer of kinase suppressor of Ras 2): involved in, IBA

Further genes annotated to more specific terms (5):
lrrc4, nrxn1, nrxn3, tmem108, nrxn2
